RNA cap binding complex
Mus musculus, Gene Ontology annotations

A protein complex that binds to an RNA cap structure to mediate RNA processing and/or translation initiation.

Identifier: GO:0034518
Parent terms: is a intracellular protein-containing complex
Child terms with annotated genes: nuclear cap binding complex (3); eukaryotic translation initiation factor 4F complex (10)
Aspect: cellular component
Evidence codes: IEA electronic annotation; ISO sequence orthology

Genes annotated directly (2):
- Ncbp1 (nuclear cap binding protein subunit 1): part of, IEA; ISO
- Ncbp2 (nuclear cap binding protein subunit 2): part of, IEA; ISO

Further genes annotated to more specific terms (11):
Eif4e2 Eif4e1b Eif4a2 Eif4g3 Eif4e3 Eif4e Ncbp3 Eif4a1 Otud6b Eif4g1 Eif4g2
